# CTBP1-AS (CTBP1 antisense RNA)

Organism: Homo sapiens
Source: LncTarD

Negatively regulated targets (2):
- CTBP1 (C-terminal binding protein 1): Prostate cancer, histone modification, cell cycle(-); PMID 23644382
- MIR940 (microRNA 940): Breast cancer, sponge, cancer progression(+);cell proliferation(+);cell invasion(+);cell migration(+);apoptosis process(-); PMID 31165609
